embryonic ventral epidermis (part 1 of 2)
Drosophila melanogaster, Alliance of Genome Resources curated wild-type expression

Epidermis of the ventral region of the embryo.

Identifier: FBbt:00005747
Parent terms: is a ventral ectoderm derivative; is a multicellular structure; part of embryonic epidermis
Child terms with annotated genes: embryonic anal pad (333); embryonic ventral apodeme (39)

Genes expressed here (648):
- 18w: (embryonic stage 14, RNA in situ); (embryonic stage 13, RNA in situ); 2 more
- ab: (embryonic stage 13, RNA in situ); (embryonic stage 15, RNA in situ); 2 more
- abd-A: (embryonic stage 15, RNA in situ); (embryonic stage 16, RNA in situ); 2 more
- Abd-B: (embryonic stage 13, RNA in situ); (embryonic stage 14, RNA in situ); 2 more
- Acat2: (embryonic stage 15, RNA in situ); (embryonic stage 14, RNA in situ); 2 more
- Ack-like: (embryonic stage 14, RNA in situ); (embryonic stage 13, RNA in situ); 2 more
- Acp65Aa: (embryonic stage 15, RNA in situ); (embryonic stage 16, RNA in situ); 2 more
- Act5C: (embryonic stage 14, RNA in situ); (embryonic stage 16, RNA in situ); 2 more
- al: (embryonic stage 16, RNA in situ); (embryonic stage 13, RNA in situ); 2 more
- AlaRS: (embryonic stage 13, RNA in situ); (embryonic stage 15, RNA in situ); 2 more
- Aldh-III: (embryonic stage 16, RNA in situ); (embryonic stage 15, RNA in situ); 2 more
- Alh (Alhambra): (embryonic stage 15, RNA in situ); (embryonic stage 13, RNA in situ); 2 more
- Alp1: (embryonic stage 16, RNA in situ); (embryonic stage 14, RNA in situ); 2 more
- alpha-Spec: (embryonic stage 14, RNA in situ); (embryonic stage 15, RNA in situ); 2 more
- alphaCOP: (embryonic stage 15, RNA in situ); (embryonic stage 13, RNA in situ); 2 more
- Ama: (embryonic stage 15, RNA in situ); (embryonic stage 16, RNA in situ); 2 more
- AMPdeam: (embryonic stage 14, RNA in situ); (embryonic stage 16, RNA in situ); 2 more
- Amph: (embryonic stage 13, RNA in situ); (embryonic stage 15, RNA in situ); 2 more
- Antp: (embryonic stage 13, RNA in situ); (embryonic stage 15, RNA in situ); 2 more
- aos: (embryonic stage 15, RNA in situ); (embryonic stage 13, RNA in situ); 2 more
- AOX1: (embryonic stage 15, RNA in situ); (embryonic stage 13, RNA in situ); 2 more
- ara (araucan): (embryonic stage 15, RNA in situ); (embryonic stage 13, RNA in situ); 2 more
- arr: (embryonic stage 16, RNA in situ); (embryonic stage 13, RNA in situ); 2 more
- AsnRS-m: (embryonic stage 14, RNA in situ); (embryonic stage 16, RNA in situ); 2 more
- ASPP: (embryonic stage 14, RNA in situ); (embryonic stage 16, RNA in situ); 2 more
- AstA: (embryonic stage 16, RNA in situ); (embryonic stage 13, RNA in situ); 2 more
- Atet: (embryonic stage 15, RNA in situ); (embryonic stage 13, RNA in situ); 2 more
- atl: (embryonic stage 14, RNA in situ); (embryonic stage 16, RNA in situ); 2 more
- B-H2: (embryonic stage 15, RNA in situ); (embryonic stage 13, RNA in situ); 2 more
- bai: (embryonic stage 14, RNA in situ); (embryonic stage 16, RNA in situ); 2 more
- bbg: (embryonic stage 14, RNA in situ); (embryonic stage 15, RNA in situ); 2 more
- Best2: (embryonic stage 14, RNA in situ); (embryonic stage 13, RNA in situ); 2 more
- betaCOP: (embryonic stage 14, RNA in situ); (embryonic stage 13, RNA in situ); 2 more
- betaTub56D: (embryonic stage 14, RNA in situ); (embryonic stage 16, RNA in situ); 2 more
- BicD: (embryonic stage 13, RNA in situ); (embryonic stage 16, RNA in situ); 2 more
- Bili: (embryonic stage 13, RNA in situ) PMID:19572019; (embryonic stage 16, RNA in situ) PMID:19572019; 3 more
- Blimp-1: (embryonic stage 13, RNA in situ); (embryonic stage 16, RNA in situ); 2 more
- blo: (embryonic stage 14, RNA in situ); (embryonic stage 13, RNA in situ); 2 more
- bnb: (embryonic stage 16, RNA in situ); (embryonic stage 14, RNA in situ); 2 more
- bowl: (embryonic stage 14, RNA in situ); (embryonic stage 16, RNA in situ); 2 more
- Br140: (embryonic stage 15, RNA in situ); (embryonic stage 13, RNA in situ); 2 more
- brk: (embryonic stage 13, RNA in situ); (embryonic stage 16, RNA in situ); 2 more
- btd: (embryonic stage 15, RNA in situ); (embryonic stage 13, RNA in situ); 2 more
- btn: (embryonic stage 14, RNA in situ); (embryonic stage 16, RNA in situ); 2 more
- btsz: (embryonic stage 14, RNA in situ); (embryonic stage 15, RNA in situ); 2 more
- CaBP1: (embryonic stage 14, RNA in situ); (embryonic stage 16, RNA in situ); 2 more
- Cad96Ca: (embryonic stage 13, RNA in situ); (embryonic stage 14, RNA in situ); 2 more
- Calr: (embryonic stage 16, RNA in situ); (embryonic stage 13, RNA in situ); 2 more
- Ccdc85: (embryonic stage 15, RNA in situ); (embryonic stage 16, RNA in situ); 2 more
- Cda4: (embryonic stage 15, RNA in situ); (embryonic stage 13, RNA in situ); 2 more
- Cda5: (embryonic stage 14, RNA in situ); (embryonic stage 13, RNA in situ); 2 more
- CenB1A: (embryonic stage 15, RNA in situ); (embryonic stage 13, RNA in situ); 2 more
- CG10026: (embryonic stage 16, RNA in situ); (embryonic stage 15, RNA in situ); 2 more
- CG10064 (uncharacterized protein): (embryonic stage 15, RNA in situ); (embryonic stage 16, RNA in situ); 2 more
- CG10126: (embryonic stage 14, RNA in situ); (embryonic stage 13, RNA in situ); 2 more
- CG10211 (uncharacterized protein): (embryonic stage 14, RNA in situ); (embryonic stage 15, RNA in situ); 2 more
- CG10479: (embryonic stage 15, RNA in situ); (embryonic stage 13, RNA in situ); 2 more
- CG10591: (embryonic stage 15, RNA in situ); (embryonic stage 13, RNA in situ); 2 more
- CG10737: (embryonic stage 13, RNA in situ); (embryonic stage 14, RNA in situ); 2 more
- CG10936: (embryonic stage 13, RNA in situ); (embryonic stage 15, RNA in situ); 2 more
- CG10939: (embryonic stage 13, RNA in situ); (embryonic stage 16, RNA in situ); 2 more
- CG10953: (embryonic stage 14, RNA in situ); (embryonic stage 16, RNA in situ); 2 more
- CG11069: (embryonic stage 14, RNA in situ); (embryonic stage 13, RNA in situ); 2 more
- CG11147: (embryonic stage 13, RNA in situ); (embryonic stage 15, RNA in situ); 2 more
- CG11200: (embryonic stage 16, RNA in situ); (embryonic stage 13, RNA in situ); 2 more
- CG11275: (embryonic stage 16, RNA in situ); (embryonic stage 13, RNA in situ); 2 more
- CG11353: (embryonic stage 13, RNA in situ); (embryonic stage 14, RNA in situ); 2 more
- CG1136 (uncharacterized protein): (embryonic stage 16, RNA in situ); (embryonic stage 14, RNA in situ); 2 more
- CG11380: (embryonic stage 13, RNA in situ); (embryonic stage 15, RNA in situ); 2 more
- CG11437: (embryonic stage 13, RNA in situ); (embryonic stage 14, RNA in situ); 2 more
- CG11438: (embryonic stage 14, RNA in situ); (embryonic stage 13, RNA in situ); 2 more
- CG11584 (uncharacterized protein): (embryonic stage 15, RNA in situ); (embryonic stage 14, RNA in situ); 2 more
- CG11790: (embryonic stage 16, RNA in situ); (embryonic stage 15, RNA in situ); 2 more
- CG11836: (embryonic stage 16, RNA in situ); (embryonic stage 14, RNA in situ); 2 more
- CG12017: (embryonic stage 15, RNA in situ); (embryonic stage 13, RNA in situ); 2 more
- CG12075: (embryonic stage 14, RNA in situ); (embryonic stage 13, RNA in situ); 2 more
- CG12206: (embryonic stage 15, RNA in situ); (embryonic stage 16, RNA in situ); 2 more
- CG12384: (embryonic stage 16, RNA in situ); (embryonic stage 15, RNA in situ); 2 more
- CG12581: (embryonic stage 13, RNA in situ); (embryonic stage 16, RNA in situ); 2 more
- CG1273: (embryonic stage 14, RNA in situ); (embryonic stage 13, RNA in situ); 2 more
- CG12869: (embryonic stage 15, RNA in situ); (embryonic stage 14, RNA in situ); 2 more
- CG12948: (embryonic stage 14, RNA in situ); (embryonic stage 16, RNA in situ); 2 more
- CG13082: (embryonic stage 13, RNA in situ); (embryonic stage 15, RNA in situ); 2 more
- CG13216: (embryonic stage 16, RNA in situ); (embryonic stage 14, RNA in situ); 2 more
- CG13297: (embryonic stage 14, RNA in situ); (embryonic stage 16, RNA in situ); 2 more
- CG13300: (embryonic stage 13, RNA in situ); (embryonic stage 14, RNA in situ); 2 more
- CG13631: (embryonic stage 15, RNA in situ); (embryonic stage 14, RNA in situ); 2 more
- CG1368: (embryonic stage 13, RNA in situ); (embryonic stage 16, RNA in situ); 2 more
- CG13699: (embryonic stage 13, RNA in situ); (embryonic stage 14, RNA in situ); 2 more
- CG13875: (embryonic stage 15, RNA in situ); (embryonic stage 13, RNA in situ); 2 more
- CG13894: (embryonic stage 14, RNA in situ); (embryonic stage 13, RNA in situ); 2 more
- CG13912: (embryonic stage 15, RNA in situ); (embryonic stage 16, RNA in situ); 2 more
- CG14107: (embryonic stage 16, RNA in situ); (embryonic stage 14, RNA in situ); 2 more
- CG14110: (embryonic stage 13, RNA in situ); (embryonic stage 14, RNA in situ); 2 more
- CG14395: (embryonic stage 14, RNA in situ); (embryonic stage 13, RNA in situ); 2 more
- CG1441 (uncharacterized protein): (embryonic stage 15, RNA in situ); (embryonic stage 16, RNA in situ); 2 more
- CG14419: (embryonic stage 16, RNA in situ); (embryonic stage 15, RNA in situ); 2 more
- CG14427: (embryonic stage 15, RNA in situ); (embryonic stage 13, RNA in situ); 2 more
- CG14626: (embryonic stage 14, RNA in situ); (embryonic stage 15, RNA in situ); 2 more
- CG14636: (embryonic stage 14, RNA in situ); (embryonic stage 15, RNA in situ); 2 more
- CG14830: (embryonic stage 14, RNA in situ); (embryonic stage 13, RNA in situ); 2 more
- CG1486: (embryonic stage 13, RNA in situ); (embryonic stage 16, RNA in situ); 2 more
- CG14960: (embryonic stage 13, RNA in situ); (embryonic stage 16, RNA in situ); 2 more
- CG14995: (embryonic stage 15, RNA in situ); (embryonic stage 14, RNA in situ); 2 more
- CG15005: (embryonic stage 15, RNA in situ); (embryonic stage 16, RNA in situ); 2 more
- CG15080: (embryonic stage 14, RNA in situ); (embryonic stage 13, RNA in situ); 2 more
- CG15203: (embryonic stage 14, RNA in situ); (embryonic stage 16, RNA in situ); 2 more
- CG15211: (embryonic stage 16, RNA in situ); (embryonic stage 13, RNA in situ); 2 more
- CG15212: (embryonic stage 14, RNA in situ); (embryonic stage 16, RNA in situ); 2 more
- CG15239: (embryonic stage 13, RNA in situ); (embryonic stage 15, RNA in situ); 2 more
- CG15282: (embryonic stage 14, RNA in situ); (embryonic stage 13, RNA in situ); 2 more
- CG15731: (embryonic stage 14, RNA in situ); (embryonic stage 13, RNA in situ); 2 more
- CG1648: (embryonic stage 15, RNA in situ); (embryonic stage 16, RNA in situ); 2 more
- CG16786 (uncharacterized protein): (embryonic stage 13, RNA in situ); (embryonic stage 16, RNA in situ); 2 more
- CG16798: (embryonic stage 16, RNA in situ); (embryonic stage 15, RNA in situ); 2 more
- CG17032: (embryonic stage 15, RNA in situ); (embryonic stage 16, RNA in situ); 2 more
- CG17104: (embryonic stage 14, RNA in situ); (embryonic stage 16, RNA in situ); 2 more
- CG17121: (embryonic stage 14, RNA in situ); (embryonic stage 15, RNA in situ); 2 more
- CG17272: (embryonic stage 15, RNA in situ); (embryonic stage 13, RNA in situ); 2 more
- CG17292: (embryonic stage 15, RNA in situ); (embryonic stage 16, RNA in situ); 2 more
- CG17325: (embryonic stage 13, RNA in situ); (embryonic stage 16, RNA in situ); 2 more
- CG17600: (embryonic stage 13, RNA in situ); (embryonic stage 16, RNA in situ); 2 more
- CG1764: (embryonic stage 13, RNA in situ); (embryonic stage 14, RNA in situ); 2 more
- CG17646: (embryonic stage 13, RNA in situ); (embryonic stage 15, RNA in situ); 2 more
- CG17786: (embryonic stage 13, RNA in situ); (embryonic stage 15, RNA in situ); 2 more
- CG1806: (embryonic stage 15, RNA in situ); (embryonic stage 14, RNA in situ); 2 more
- CG18507: (embryonic stage 14, RNA in situ); (embryonic stage 13, RNA in situ); 2 more
- CG2157: (embryonic stage 13, RNA in situ); (embryonic stage 14, RNA in situ); 2 more
- CG2162: (embryonic stage 14, RNA in situ); (embryonic stage 15, RNA in situ); 2 more
- CG2310: (embryonic stage 13, RNA in situ); (embryonic stage 14, RNA in situ); 2 more
- CG2812: (embryonic stage 14, RNA in situ); (embryonic stage 16, RNA in situ); 2 more
- CG2961 (uncharacterized protein): (embryonic stage 13, RNA in situ); (embryonic stage 15, RNA in situ); 2 more
- CG2962 (uncharacterized protein): (embryonic stage 14, RNA in situ); (embryonic stage 15, RNA in situ); 2 more
- CG30427: (embryonic stage 14, RNA in situ); (embryonic stage 16, RNA in situ); 2 more
- CG30440: (embryonic stage 14, RNA in situ); (embryonic stage 15, RNA in situ); 2 more
- CG30467: (embryonic stage 13, RNA in situ); (embryonic stage 15, RNA in situ); 2 more
- CG3065: (embryonic stage 16, RNA in situ); (embryonic stage 13, RNA in situ); 2 more
- CG3097: (embryonic stage 16, RNA in situ); (embryonic stage 14, RNA in situ); 2 more
- CG31038: (embryonic stage 13, RNA in situ); (embryonic stage 16, RNA in situ); 2 more
- CG3108: (embryonic stage 14, RNA in situ); (embryonic stage 16, RNA in situ); 2 more
- CG31088: (embryonic stage 16, RNA in situ); (embryonic stage 14, RNA in situ); 2 more
- CG31121: (embryonic stage 16, RNA in situ); (embryonic stage 14, RNA in situ); 2 more
- CG31313: (embryonic stage 15, RNA in situ); (embryonic stage 14, RNA in situ); 2 more
- CG31344: (embryonic stage 16, RNA in situ); (embryonic stage 14, RNA in situ); 2 more
- CG31522: (embryonic stage 13, RNA in situ); (embryonic stage 16, RNA in situ); 2 more
- CG31523: (embryonic stage 14, RNA in situ); (embryonic stage 16, RNA in situ); 2 more
- CG31559: (embryonic stage 14, RNA in situ); (embryonic stage 15, RNA in situ); 2 more
- CG31626: (embryonic stage 16, RNA in situ); (embryonic stage 13, RNA in situ); 2 more
- CG32137: (embryonic stage 16, RNA in situ); (embryonic stage 13, RNA in situ); 2 more
- CG32276: (embryonic stage 14, RNA in situ); (embryonic stage 13, RNA in situ); 2 more
- CG32354: (embryonic stage 13, RNA in situ); (embryonic stage 15, RNA in situ); 2 more
- CG32473: (embryonic stage 16, RNA in situ); (embryonic stage 14, RNA in situ); 2 more
- CG32694: (embryonic stage 14, RNA in situ); (embryonic stage 15, RNA in situ); 2 more
- CG32982: (embryonic stage 13, RNA in situ); (embryonic stage 14, RNA in situ); 2 more
- CG33158: (embryonic stage 13, RNA in situ); (embryonic stage 16, RNA in situ); 2 more
- CG3328 (uncharacterized protein): (embryonic stage 15, RNA in situ); (embryonic stage 14, RNA in situ); 2 more
- CG33672: (embryonic stage 16, RNA in situ); (embryonic stage 13, RNA in situ); 2 more
- CG3376: (embryonic stage 13, RNA in situ); (embryonic stage 15, RNA in situ); 2 more
- CG3529: (embryonic stage 16, RNA in situ); (embryonic stage 14, RNA in situ); 2 more
- CG3588: (embryonic stage 14, RNA in situ); (embryonic stage 16, RNA in situ); 2 more
- CG3625 (uncharacterized protein): (embryonic stage 14, RNA in situ); (embryonic stage 15, RNA in situ); 2 more
- CG3777: (embryonic stage 15, RNA in situ); (embryonic stage 14, RNA in situ); 2 more
- CG3842: (embryonic stage 16, RNA in situ); (embryonic stage 15, RNA in situ); 2 more
- CG4115: (embryonic stage 15, RNA in situ); (embryonic stage 16, RNA in situ); 2 more
- CG41520: (embryonic stage 14, RNA in situ); (embryonic stage 15, RNA in situ); 2 more
- CG4194: (embryonic stage 16, RNA in situ); (embryonic stage 15, RNA in situ); 2 more
- CG42268: (embryonic stage 13, RNA in situ); (embryonic stage 16, RNA in situ); 2 more
- CG42305: (embryonic stage 15, RNA in situ); (embryonic stage 16, RNA in situ); 2 more
- CG42331: (embryonic stage 14, RNA in situ); (embryonic stage 15, RNA in situ); 2 more
- CG42342: (embryonic stage 15, RNA in situ); (embryonic stage 14, RNA in situ); 2 more
- CG42673: (embryonic stage 13, RNA in situ); (embryonic stage 16, RNA in situ); 2 more
- CG43333: (embryonic stage 16, RNA in situ); (embryonic stage 13, RNA in situ); 2 more
- CG43386: (embryonic stage 15, RNA in situ); (embryonic stage 16, RNA in situ); 2 more
- CG43861: (embryonic stage 14, RNA in situ); (embryonic stage 16, RNA in situ); 2 more
- CG43980: (embryonic stage 15, RNA in situ); (embryonic stage 13, RNA in situ); 2 more
- CG4440 (uncharacterized protein): (embryonic stage 14, RNA in situ); (embryonic stage 16, RNA in situ); 2 more
- CG45064: (embryonic stage 15, RNA in situ); (embryonic stage 16, RNA in situ); 2 more
- CG45065: (embryonic stage 14, RNA in situ); (embryonic stage 13, RNA in situ); 2 more
- CG45075: (embryonic stage 15, RNA in situ); (embryonic stage 14, RNA in situ); 2 more
- CG4576: (embryonic stage 13, RNA in situ); (embryonic stage 16, RNA in situ); 2 more
- CG46385: (embryonic stage 15, RNA in situ); (embryonic stage 13, RNA in situ); 2 more
- CG4666: (embryonic stage 15, RNA in situ); (embryonic stage 13, RNA in situ); 2 more
- CG4702: (embryonic stage 15, RNA in situ); (embryonic stage 13, RNA in situ); 2 more
- CG4829: (embryonic stage 16, RNA in situ); (embryonic stage 15, RNA in situ); 2 more
- CG4914: (embryonic stage 15, RNA in situ); (embryonic stage 13, RNA in situ); 2 more
- CG5455: (embryonic stage 16, RNA in situ); (embryonic stage 15, RNA in situ); 2 more
- CG5493: (embryonic stage 14, RNA in situ); (embryonic stage 15, RNA in situ); 2 more
- CG5756 (uncharacterized protein): (embryonic stage 14, RNA in situ); (embryonic stage 13, RNA in situ); 2 more
- CG5885: (embryonic stage 15, RNA in situ); (embryonic stage 13, RNA in situ); 2 more
- CG5928 (uncharacterized protein): (embryonic stage 16, RNA in situ); (embryonic stage 15, RNA in situ); 2 more
- CG5966: (embryonic stage 14, RNA in situ); (embryonic stage 16, RNA in situ); 2 more
- CG6040: (embryonic stage 16, RNA in situ); (embryonic stage 14, RNA in situ); 2 more
- CG6118: (embryonic stage 14, RNA in situ); (embryonic stage 16, RNA in situ); 2 more
- CG6178: (embryonic stage 15, RNA in situ); (embryonic stage 16, RNA in situ); 2 more
- CG6225: (embryonic stage 13, RNA in situ); (embryonic stage 14, RNA in situ); 2 more
- CG6398: (embryonic stage 16, RNA in situ); (embryonic stage 14, RNA in situ); 2 more
- CG6409: (embryonic stage 14, RNA in situ); (embryonic stage 13, RNA in situ); 2 more
- CG6565: (embryonic stage 14, RNA in situ); (embryonic stage 13, RNA in situ); 2 more
- CG6847: (embryonic stage 14, RNA in situ); (embryonic stage 13, RNA in situ); 2 more
- CG7080: (embryonic stage 13, RNA in situ); (embryonic stage 14, RNA in situ); 2 more
- CG7173: (embryonic stage 16, RNA in situ); (embryonic stage 14, RNA in situ); 2 more
- CG7179: (embryonic stage 13, RNA in situ); (embryonic stage 15, RNA in situ); 2 more
- CG7296: (embryonic stage 16, RNA in situ); (embryonic stage 13, RNA in situ); 2 more
- CG7675: (embryonic stage 15, RNA in situ); (embryonic stage 13, RNA in situ); 2 more
- CG7720: (embryonic stage 13, RNA in situ); (embryonic stage 14, RNA in situ); 2 more
- CG7724: (embryonic stage 13, RNA in situ); (embryonic stage 16, RNA in situ); 2 more
- CG7778: (embryonic stage 16, RNA in situ); (embryonic stage 14, RNA in situ); 2 more
- CG7991: (embryonic stage 14, RNA in situ); (embryonic stage 15, RNA in situ); 2 more
- CG8034: (embryonic stage 14, RNA in situ); (embryonic stage 13, RNA in situ); 2 more
- CG8066 (uncharacterized protein): (embryonic stage 13, RNA in situ); (embryonic stage 16, RNA in situ); 2 more
- CG8089: (embryonic stage 16, RNA in situ); (embryonic stage 14, RNA in situ); 2 more
- CG8180: (embryonic stage 16, RNA in situ); (embryonic stage 15, RNA in situ); 2 more
- CG8249: (embryonic stage 13, RNA in situ); (embryonic stage 14, RNA in situ); 2 more
- CG8303: (embryonic stage 13, RNA in situ); (embryonic stage 14, RNA in situ); 2 more
- CG8306: (embryonic stage 16, RNA in situ); (embryonic stage 15, RNA in situ); 2 more
- CG8312: (embryonic stage 15, RNA in situ); (embryonic stage 16, RNA in situ); 2 more
- CG8388 (uncharacterized protein): (embryonic stage 13, RNA in situ); (embryonic stage 14, RNA in situ); 2 more
- CG8483: (embryonic stage 13, RNA in situ); (embryonic stage 15, RNA in situ); 2 more
- CG8547: (embryonic stage 14, RNA in situ); (embryonic stage 15, RNA in situ); 2 more
- CG8568: (embryonic stage 16, RNA in situ); (embryonic stage 13, RNA in situ); 2 more
- CG8788: (embryonic stage 13, RNA in situ); (embryonic stage 14, RNA in situ); 2 more
- CG9083: (embryonic stage 13, RNA in situ); (embryonic stage 15, RNA in situ); 2 more
- CG9184: (embryonic stage 14, RNA in situ); (embryonic stage 13, RNA in situ); 2 more
- CG9411: (embryonic stage 13, RNA in situ); (embryonic stage 15, RNA in situ); 2 more
- CG9485: (embryonic stage 15, RNA in situ); (embryonic stage 14, RNA in situ); 2 more
- CG9514: (embryonic stage 14, RNA in situ); (embryonic stage 13, RNA in situ); 2 more
- CG9518: (embryonic stage 16, RNA in situ); (embryonic stage 14, RNA in situ); 2 more
- CG9628: (embryonic stage 14, RNA in situ); (embryonic stage 16, RNA in situ); 2 more
- CG9689: (embryonic stage 15, RNA in situ); (embryonic stage 13, RNA in situ); 2 more
- CG9691: (embryonic stage 13, RNA in situ); (embryonic stage 14, RNA in situ); 2 more
- CG9717: (embryonic stage 16, RNA in situ); (embryonic stage 15, RNA in situ); 2 more
- CG9743: (embryonic stage 14, RNA in situ); (embryonic stage 16, RNA in situ); 2 more
- CG9747: (embryonic stage 15, RNA in situ); (embryonic stage 14, RNA in situ); 2 more
- chas: (embryonic stage 15, RNA in situ); (embryonic stage 14, RNA in situ); 2 more
- ChLD3: (embryonic stage 13, RNA in situ); (embryonic stage 15, RNA in situ); 2 more
- chrb: (embryonic stage 14, RNA in situ); (embryonic stage 13, RNA in situ); 2 more
- Cht10: (embryonic stage 15, RNA in situ); (embryonic stage 16, RNA in situ); 2 more
- Cht2: (embryonic stage 13, RNA in situ); (embryonic stage 16, RNA in situ); 2 more
- ci (cubitus interruptus): (embryonic stage 16, RNA in situ); (embryonic stage 13, RNA in situ); 2 more
- ckn: (embryonic stage 16, RNA in situ); (embryonic stage 14, RNA in situ); 2 more
- Cnb: (embryonic stage 16, RNA in situ); (embryonic stage 15, RNA in situ); 2 more
- Cog4: (embryonic stage 15, RNA in situ); (embryonic stage 16, RNA in situ); 2 more
- cold: (embryonic stage 15, RNA in situ); (embryonic stage 14, RNA in situ); 2 more
- comm: (embryonic stage 13, RNA in situ); (embryonic stage 16, RNA in situ); 2 more
- comm2: (embryonic stage 13, RNA in situ); (embryonic stage 14, RNA in situ); 2 more
- Cont: (embryonic stage 15, RNA in situ); (embryonic stage 16, RNA in situ); 2 more
- Coop: (embryonic stage 16, RNA in situ); (embryonic stage 15, RNA in situ); 2 more
- cora: (embryonic stage 15, RNA in situ); (embryonic stage 16, RNA in situ); 2 more
- corto: (embryonic stage 15, RNA in situ); (embryonic stage 14, RNA in situ); 2 more
- Cpr11A: (embryonic stage 16, RNA in situ); (embryonic stage 15, RNA in situ); 2 more
- Cpr11B: (embryonic stage 16, RNA in situ); (embryonic stage 15, RNA in situ); 2 more
- Cpr47Eg: (embryonic stage 14, RNA in situ); (embryonic stage 16, RNA in situ); 2 more
- Cpr51A: (embryonic stage 14, RNA in situ); (embryonic stage 15, RNA in situ); 2 more
- Cpr62Bb: (embryonic stage 16, RNA in situ); (embryonic stage 15, RNA in situ); 2 more
- Cpr62Bc: (embryonic stage 13, RNA in situ); (embryonic stage 16, RNA in situ); 2 more
- Cpr65Eb: (embryonic stage 16, RNA in situ); (embryonic stage 14, RNA in situ); 2 more
- Cpr65Ec: (embryonic stage 14, RNA in situ); (embryonic stage 15, RNA in situ); 2 more
- Cpr67Fa1 (Cuticular protein 67Fa1): (embryonic stage 13, RNA in situ); (embryonic stage 15, RNA in situ); 2 more
- Cpr73D: (embryonic stage 13, RNA in situ); (embryonic stage 15, RNA in situ); 2 more
- Cpr78Cb: (embryonic stage 14, RNA in situ); (embryonic stage 16, RNA in situ); 2 more
- Cpr78Cc: (embryonic stage 15, RNA in situ); (embryonic stage 14, RNA in situ); 2 more
- CrebA: (embryonic stage 13, RNA in situ); (embryonic stage 16, RNA in situ); 2 more
- crok: (embryonic stage 14, RNA in situ); (embryonic stage 15, RNA in situ); 2 more
- Ctns: (embryonic stage 13, RNA in situ); (embryonic stage 15, RNA in situ); 2 more
- CtsK2: (embryonic stage 13, RNA in situ); (embryonic stage 16, RNA in situ); 2 more
- CtsL2: (embryonic stage 15, RNA in situ); (embryonic stage 13, RNA in situ); 2 more
- Cyp18a1 (Cytochrome P450 18a1): (embryonic stage 15, RNA in situ); (embryonic stage 13, RNA in situ); 2 more
- Cyp301a1: (embryonic stage 16, RNA in situ); (embryonic stage 13, RNA in situ); 2 more
- Cys: (embryonic stage 13, RNA in situ); (embryonic stage 15, RNA in situ); 2 more
- cysu: (embryonic stage 13, RNA in situ); (embryonic stage 16, RNA in situ); 2 more
- Cyt-b5: (embryonic stage 16, RNA in situ); (embryonic stage 13, RNA in situ); 2 more
- D: (embryonic stage 16, RNA in situ); (embryonic stage 15, RNA in situ); 2 more
- D19A (D19A): (embryonic stage 14, RNA in situ); (embryonic stage 16, RNA in situ); 2 more
- DAAM: (embryonic stage 14, RNA in situ); (embryonic stage 16, RNA in situ); 2 more
- dachs (dachs): (embryonic stage 16, RNA in situ); (embryonic stage 15, RNA in situ); 2 more
- dbo: (embryonic stage 16, RNA in situ); (embryonic stage 13, RNA in situ); 2 more
- dco: (embryonic stage 16, RNA in situ); (embryonic stage 15, RNA in situ); 2 more
- Dcp-1: (embryonic stage 15, RNA in situ); (embryonic stage 14, RNA in situ); 2 more
- deltaCOP: (embryonic stage 16, RNA in situ); (embryonic stage 13, RNA in situ); 2 more
- Dfd (Deformed): (embryonic stage 15, RNA in situ); (embryonic stage 14, RNA in situ); 2 more
- Dg: (embryonic stage 15, RNA in situ); (embryonic stage 16, RNA in situ); 2 more
- DnaJ-1: (embryonic stage 15, RNA in situ); (embryonic stage 16, RNA in situ); 2 more
- Doc1: (embryonic stage 14, RNA in situ); (embryonic stage 13, RNA in situ); 2 more
- Doc2: (embryonic stage 13, RNA in situ); (embryonic stage 14, RNA in situ); 2 more
- Dp1: (embryonic stage 16, RNA in situ); (embryonic stage 14, RNA in situ); 2 more
- Dr (Drop): (embryonic stage 16, RNA in situ); (embryonic stage 15, RNA in situ); 2 more
- drl: (embryonic stage 13, RNA in situ); (embryonic stage 16, RNA in situ); 2 more
- drm: (embryonic stage 14, RNA in situ); (embryonic stage 15, RNA in situ); 2 more
- dsx-c73A: (embryonic stage 16, RNA in situ); (embryonic stage 13, RNA in situ); 2 more
- Dus2: (embryonic stage 16, RNA in situ); (embryonic stage 13, RNA in situ); 2 more
- dyl: (embryonic stage 13, RNA in situ); (embryonic stage 14, RNA in situ); 2 more
- Dys: (embryonic stage 15, RNA in situ); (embryonic stage 16, RNA in situ); 2 more
- e: (embryonic stage 16, RNA in situ); (embryonic stage 13, RNA in situ); 2 more
- E(spl)m2-BFM: (embryonic stage 14, RNA in situ); (embryonic stage 15, RNA in situ); 2 more
- E(spl)m3-HLH (Enhancer of split m3, helix-loop-helix): (embryonic stage 16, RNA in situ); (embryonic stage 14, RNA in situ); 2 more
- E(spl)m7-HLH: (embryonic stage 16, RNA in situ); (embryonic stage 14, RNA in situ); 2 more
- E(spl)mbeta-HLH: (embryonic stage 13, RNA in situ); (embryonic stage 16, RNA in situ); 2 more
- EbpIII: (embryonic stage 14, RNA in situ); (embryonic stage 15, RNA in situ); 2 more
- ect: (embryonic stage 14, RNA in situ); (embryonic stage 16, RNA in situ); 2 more
- ed: (embryonic stage 13, RNA in situ); (embryonic stage 16, RNA in situ); 2 more
- edl (ETS-domain lacking): (embryonic stage 13, RNA in situ); (embryonic stage 16, RNA in situ); 2 more
- Egfr: (embryonic stage 15, RNA in situ); (embryonic stage 14, RNA in situ); 2 more
- Egfrap: (embryonic stage 15, RNA in situ); (embryonic stage 13, RNA in situ); 2 more
- egl: (embryonic stage 15, RNA in situ); (embryonic stage 16, RNA in situ); 2 more
- eIF4E1: (embryonic stage 15, RNA in situ); (embryonic stage 13, RNA in situ); 2 more
- Elovl7: (embryonic stage 13, RNA in situ); (embryonic stage 15, RNA in situ); 2 more
- emp: (embryonic stage 16, RNA in situ); (embryonic stage 13, RNA in situ); 2 more
- ems: (embryonic stage 15, RNA in situ); (embryonic stage 13, RNA in situ); 2 more
- en: (embryonic stage 13, RNA in situ); (embryonic stage 16, RNA in situ); 2 more
- ergic53: (embryonic stage 14, RNA in situ); (embryonic stage 15, RNA in situ); 2 more
- esn: (embryonic stage 15, RNA in situ); (embryonic stage 16, RNA in situ); 2 more
- Esp: (embryonic stage 14, RNA in situ); (embryonic stage 13, RNA in situ); 2 more
- Est17: (embryonic stage 16, RNA in situ); (embryonic stage 13, RNA in situ); 2 more
- Ets98B: (embryonic stage 15, RNA in situ); (embryonic stage 14, RNA in situ); 2 more
- exp: (embryonic stage 14, RNA in situ); (embryonic stage 16, RNA in situ); 2 more
- eya: (embryonic stage 14, RNA in situ); (embryonic stage 16, RNA in situ); 2 more
- Fas3: (embryonic stage 14, RNA in situ); (embryonic stage 13, RNA in situ); 2 more
- Fatp1: (embryonic stage 16, RNA in situ); (embryonic stage 14, RNA in situ); 2 more
- Fbxl7: (embryonic stage 16, RNA in situ); (embryonic stage 13, RNA in situ); 2 more
- fd96Cb (forkhead domain 96Cb): (embryonic stage 13, RNA in situ); (embryonic stage 15, RNA in situ); 2 more
- fj: (embryonic stage 13, RNA in situ); (embryonic stage 14, RNA in situ); 2 more
- Fkbp14 (FK506-binding protein 14): (embryonic stage 16, RNA in situ); (embryonic stage 13, RNA in situ); 2 more
- fng: (embryonic stage 14, RNA in situ); (embryonic stage 13, RNA in situ); 2 more
- fra: (embryonic stage 13, RNA in situ); (embryonic stage 16, RNA in situ); 2 more
- frm: (embryonic stage 15, RNA in situ); (embryonic stage 14, RNA in situ); 2 more
- ft: (embryonic stage 15, RNA in situ); (embryonic stage 13, RNA in situ); 2 more
- Gapdh1: (embryonic stage 14, RNA in situ); (embryonic stage 15, RNA in situ); 2 more
- Gbs-70E: (embryonic stage 16, RNA in situ); (embryonic stage 13, RNA in situ); 2 more
- Gcat: (embryonic stage 13, RNA in situ); (embryonic stage 16, RNA in situ); 2 more
- gce (germ cell-expressed bHLH-PAS): (embryonic stage 16, RNA in situ); (embryonic stage 13, RNA in situ); 2 more
- gcl: (embryonic stage 16, RNA in situ); (embryonic stage 15, RNA in situ); 2 more
- gcm2 (gcm2): (embryonic stage 16, RNA in situ); (embryonic stage 14, RNA in situ); 2 more
- Gdi: (embryonic stage 15, RNA in situ); (embryonic stage 14, RNA in situ); 2 more
